microRNA set: WDTC1
Species: Homo sapiens
Database: miEAA, NPInter mature

microRNAs (23):
hsa-miR-1293, hsa-miR-1304-5p, hsa-miR-141-3p, hsa-miR-1827, hsa-miR-1976, hsa-miR-200a-3p, hsa-miR-214-3p, hsa-miR-3127-5p, hsa-miR-3162-5p, hsa-miR-323a-3p, hsa-miR-324-3p, hsa-miR-34a-3p, hsa-miR-382-3p, hsa-miR-491-3p, hsa-miR-495-3p, hsa-miR-532-3p, hsa-miR-5688, hsa-miR-572, hsa-miR-711, hsa-miR-760, hsa-miR-761, hsa-miR-876-3p, hsa-miR-92a-2-5p
